trehalose biosynthetic process
Candida albicans SC5314, Gene Ontology annotations

The chemical reactions and pathways resulting in the formation of trehalose, a disaccharide that consists of two molecules of glucose and is isomeric with sucrose.

Identifier: GO:0005992
Synonyms: mycose biosynthesis; mycose biosynthetic process; mykose biosynthesis; mykose biosynthetic process; trehalose anabolism; trehalose biosynthesis
Parent terms: is a trehalose metabolic process; is a disaccharide biosynthetic process
Aspect: biological process
Evidence codes: IBA biological aspect of ancestor; IGI genetic interaction; IMP mutant phenotype

Genes annotated directly (4):
- TPS1 (alpha,alpha-trehalose-phosphate synthase (UDP-forming) TPS1): acts upstream of or within, IMP PMID:9683476; IMP PMID:10577485 | involved in, IBA
- TPS2 (trehalose-phosphatase): acts upstream of or within, IMP PMID:11895938 | involved in, IBA
- TPS3 (trehalose 6-phosphate synthase/phosphatase complex subunit): involved in, IBA
- UGP1 (UTP glucose-1-phosphate uridylyltransferase): acts upstream of or within, IGI with SGD:S000001518 PMID:20949076
